free ubiquitin chain polymerization
Saccharomyces cerevisiae S288C, Gene Ontology annotations

The process of creating free ubiquitin chains, compounds composed of a large number of ubiquitin monomers. These chains are not conjugated to a protein.

Identifier: GO:0010994
Parent terms: is a protein polymerization; part of ubiquitin recycling
Aspect: biological process
Evidence codes: IDA direct assay; IMP mutant phenotype

Genes annotated directly (6):
- HUL5 (ubiquitin-ubiquitin ligase HUL5): involved in, IMP (part of cellular response to stress) PMID:22497224
- MMS2 (E2 ubiquitin-conjugating protein MMS2): involved in, IDA PMID:19706603
- RAD5 (DNA helicase RAD5): involved in, IDA PMID:19706603
- RSP5 (NEDD4 family E3 ubiquitin-protein ligase): involved in, IDA PMID:19153599
- UBC13 (E2 ubiquitin-conjugating protein UBC13): involved in, IDA PMID:19706603
- UFD4 (putative ubiquitin-protein ligase UFD4): involved in, IMP PMID:22497224
